cellular detoxification (GO:1990748)
Homo sapiens, miEAA, GO Annotations indirect mature

microRNAs (111):
hsa-miR-5692b, hsa-miR-4723-3p, hsa-miR-4635, hsa-miR-1260a, hsa-miR-2116-3p, hsa-miR-377-3p, hsa-miR-6873-3p, hsa-miR-195-5p, hsa-miR-214-5p, hsa-miR-212-3p, hsa-miR-497-5p, hsa-miR-532-3p, hsa-miR-876-5p, hsa-miR-181a-2-3p, hsa-miR-6817-3p, hsa-miR-320a-3p, hsa-miR-5692c, hsa-miR-5089-5p, hsa-miR-4261, hsa-miR-328-3p, hsa-miR-4516, hsa-miR-5197-3p, hsa-miR-6735-3p, hsa-miR-889-3p, hsa-miR-374c-5p,
hsa-miR-424-5p, hsa-miR-7150, hsa-miR-1272, hsa-miR-3185, hsa-miR-335-5p, hsa-miR-3619-5p, hsa-miR-1-3p, hsa-miR-5703, hsa-miR-6757-3p, hsa-miR-4713-5p, hsa-miR-26b-5p, hsa-miR-188-3p, hsa-miR-6874-3p, hsa-miR-4434, hsa-miR-10a-5p, hsa-miR-26a-5p, hsa-miR-584-3p, hsa-miR-142-3p, hsa-miR-6769b-3p, hsa-miR-214-3p, hsa-miR-16-2-3p, hsa-miR-33a-5p, hsa-miR-3168, hsa-miR-148b-5p, hsa-miR-6826-5p,
hsa-miR-7850-5p, hsa-miR-619-5p, hsa-miR-195-3p, hsa-miR-3167, hsa-miR-3183, hsa-miR-5584-3p, hsa-miR-7158-3p, hsa-miR-603, hsa-miR-4763-3p, hsa-miR-4724-5p, hsa-miR-150-5p, hsa-miR-1270, hsa-miR-215-5p, hsa-miR-101-3p, hsa-miR-340-5p, hsa-miR-875-5p, hsa-miR-1207-5p, hsa-miR-222-3p, hsa-miR-342-3p, hsa-miR-4493, hsa-miR-1252-5p, hsa-miR-210-3p, hsa-miR-583, hsa-miR-4496, hsa-miR-4531,
hsa-miR-181a-5p, hsa-miR-374a-5p, hsa-miR-140-3p, hsa-miR-519c-3p, hsa-miR-542-3p, hsa-miR-655-3p, hsa-miR-3156-3p, hsa-miR-1246, hsa-miR-124-3p, hsa-miR-6506-5p, hsa-miR-374b-5p, hsa-miR-761, hsa-miR-629-3p, hsa-miR-1224-3p, hsa-miR-4736, hsa-miR-369-3p, hsa-miR-497-3p, hsa-miR-620, hsa-miR-520h, hsa-miR-6800-3p, hsa-miR-6845-3p, hsa-miR-6838-5p, hsa-miR-192-5p, hsa-miR-7110-3p, hsa-miR-487a-3p,
hsa-miR-16-5p, hsa-miR-6867-3p, hsa-miR-486-5p, hsa-miR-15b-5p, hsa-miR-5581-3p, hsa-miR-4539, hsa-miR-651-3p, hsa-miR-1260b, hsa-miR-15a-5p, hsa-miR-153-5p, hsa-miR-33b-5p
